Organism: Rattus norvegicus
Source: Rat Genome Database disease ontology annotations
Evidence codes: ISO sequence orthology

Genes annotated directly (1):
- Trps1 (transcriptional repressor GATA binding 1): ISO from ClinVar PMID:11112658; ISO from CTD PMID:11708946

Disease: trichorhinophalangeal syndrome type II
A syndrome that has material basis in mutation of the EXT1 and TRPS1 gene which results in multiple exostosis along with short stature and cone-shaped ends located in epiphysis. The disease has symptom sparse scalp hair, has symptom thin upper lip, has symptom rounded nose.
Identifier: DOID:4998
Synonyms: acrodysplasia V; chromosome 8q24.1 deletion syndrome; Langer-Giedion syndrome; LGS; trichorhinophalangeal dysplasia type II; trichorhinophalangeal syndrome type 2
Parent terms: is a autosomal dominant disease; is a Trichorhinophalangeal Syndrome
